# SULTR3;1

Organism: Arabidopsis thaliana
Source: miEAA, NPInter mature

microRNAs (2):
ath-miR5021, ath-miR865-5p
